Organism: Caenorhabditis elegans
Source: WormEnrichr library GO Cellular Component 2018
Set type: genes annotated to a Gene Ontology cellular component

Genes (9):
- jmjd-3.1 (JmjC domain-containing protein;Lysine-specific demethylase jmjd-3.1)
- jmjd-3.2 (JmjC domain-containing protein)
- jmjd-3.3 (JmjC domain-containing protein)
- pis-1 (PAX-interacting protein 1)
- rbbp-5 (Retinoblastoma-binding protein homolog 5)
- set-16 (PHD-type domain-containing protein)
- utx-1 (JmjC domain-containing protein)
- wdr-5.1 (WD repeat-containing protein wdr-5.1)
- wdr-5.3 (WD repeat-containing protein wdr-5.3)

Gene set: MLL3/4 complex (GO:0044666)
